Gene set: Delirium, Dementia, Amnestic, Cognitive Disorders
Species: Homo sapiens
Database: Enrichr library DisGeNET
Set type: genes associated with a disease
Resource: https://www.disgenet.org

Genes (29):
- PTBP1 (polypyrimidine tract binding protein 1)
- FGF2 (fibroblast growth factor 2)
- IGF1 (insulin like growth factor 1)
- CCL5 (C-C motif chemokine ligand 5)
- IGF2R (insulin like growth factor 2 receptor)
- TP53 (tumor protein p53)
- AUTS2 (activator of transcription and developmental regulator AUTS2)
- CEBPB (CCAAT enhancer binding protein beta)
- STAT1 (signal transducer and activator of transcription 1)
- SRRM2 (serine/arginine repetitive matrix 2)
- CCL2 (C-C motif chemokine ligand 2)
- MAP3K11 (mitogen-activated protein kinase kinase kinase 11)
- IFNG (interferon gamma)
- EPO (erythropoietin)
- MAK16 (MAK16 homolog)
- APOE (apolipoprotein E)
- HMOX1 (heme oxygenase 1)
- ITIH4 (inter-alpha-trypsin inhibitor heavy chain 4)
- PNO1 (partner of NOB1 homolog)
- ERVW-1 (endogenous retrovirus group W member 1, envelope)
- ERVK-32 (endogenous retrovirus group K member 32, envelope)
- NFE2L2 (NFE2 like bZIP transcription factor 2)
- INS (insulin)
- TREM2 (triggering receptor expressed on myeloid cells 2)
- SMOX (spermine oxidase)
- ZFP36 (ZFP36 zinc finger CCCH-type)
- RBMS3 (RNA binding motif single stranded interacting protein 3)
- GLS (glutaminase)
- ERVK-6 (endogenous retrovirus group K member 6, envelope)
